# GLUTAMINE

Organism: Homo sapiens
Source: DGIdb

Targets (8):
- GPRC6A (G protein-coupled receptor class C group 6 member A): agonist; GuideToPharmacology
- SLC1A5 (solute carrier family 1 member 5): NCI
- MYC (MYC proto-oncogene, bHLH transcription factor): NCI
- SLC38A3 (solute carrier family 38 member 3): GuideToPharmacology
- GLS (glutaminase): NCI
- DDIT3 (DNA damage inducible transcript 3): NCI
- COL18A1 (collagen type XVIII alpha 1 chain): NCI
- IGF2 (insulin like growth factor 2): NCI
